PMC5904768 F3
Homo sapiens, Enrichr library PFOCR Pathways 2023

Study: PMC5904768
Set type: genes read from a pathway figure of a published paper
Resource: https://pfocr.wikipathways.org/

Genes (14):
ATM, ATR, AURKA, BORA, CDC25B, CDC25C, CHEK2, EP300, HIPK2, MDM2, MDM4, RPRM, TRIP12, WEE1
